# bone osteosarcoma

Organism: Xenopus tropicalis
Source: Alliance of Genome Resources disease annotations
Evidence codes: IEA electronic annotation

An osteosarcoma that is an usually aggressive malignant bone-forming mesenchymal neoplasm arising from the bone. It may arise de novo or from a pre-existing lesion of the bone. Pain and a palpable mass are the most frequent clinical sign and symptom. It may spread to other anatomic sites, particularly the lungs.

Associated genes (1):
- efemp2 (EGF containing fibulin extracellular matrix protein 2): marker via orthology, IEA based on EFEMP2 (Hsa)

Identifier: DOID:3376
Synonyms: osteosarcoma of bone; primary osteosarcoma of bone
Parent terms: is a osteosarcoma
